Elevated circulating globotriaosylceramide concentration
Homo sapiens, Human Phenotype Ontology gene annotations

Increased concentration of globotriaosylceramide (Gb3) in the blood circulation. Globotriaosylceramide, also named ceramidetrihexoside, is the primary lipid storage in Fabry disease.

Identifier: HP:0033595
Synonyms: Elevated circulating ceramidetrihexoside concentration
Parent terms: is a Abnormal glycosphingolipid metabolism

Genes with this phenotype in their diseases (1):
- GLA (galactosidase alpha): Fabry disease (OMIM:301500); Fabry disease (ORPHA:324, very frequent)
